# GPANK1

Organism: Homo sapiens
Source: Harmonizome dataset Pathway Commons Protein-Protein Interactions
Set type: interacting protein
Association: protein-protein associations from low-throughput or high-throughput protein-protein interaction data
Measurement: association by data aggregation

G patch domain and ankyrin repeats 1. This gene is located in a cluster of HLA-B-associated transcripts, which is included in the human major histocompatability complex III region. This gene encodes a protein which is thought to play a role in immunity. Multiple alternatively spliced variants, encoding the same protein, have been identified. [provided by RefSeq, Nov 2010] (NCBI Entrez Gene Database, 7918)

Genes (9):
- APP (amyloid beta precursor protein)
- MMS19 (MMS19 cytosolic iron-sulfur assembly component)
- UBC (ubiquitin C)
- LIG4 (DNA ligase 4)
- HNF4A (hepatocyte nuclear factor 4 alpha)
- NRF1 (nuclear respiratory factor 1)
- GRB2 (growth factor receptor bound protein 2)
- CCDC85B (coiled-coil domain containing 85B)
- LZTS2 (leucine zipper tumor suppressor 2)

Link: http://www.ncbi.nlm.nih.gov/gene/7918
